generalized epilepsy with febrile seizures plus 7
Homo sapiens, Rat Genome Database disease ontology annotations

A generalized epilepsy with febrile seizures plus that has material basis in heterozygous mutation in SCN9A on chromosome 2q24.3.

Identifier: DOID:0111295
Synonyms: GEFS+7; GEFS+, type 7; GEFSP7; generalised epilepsy with febrile seizures plus 7; generalised epilepsy with febrile seizures plus type 7; generalized epilepsy with febrile seizures plus, type 7
Parent terms: is a generalized epilepsy with febrile seizures plus
Evidence codes: IAGP association of genotype and phenotype

Genes annotated directly (1):
- SCN9A (sodium voltage-gated channel alpha subunit 9): IAGP from ClinVar PMID:16199547; IAGP from ClinVar PMID:17470132; IAGP from ClinVar PMID:17576681; 6 more
